Organism: Rattus norvegicus
Source: Gene Ontology annotations
Aspect: biological process
Evidence codes: IDA direct assay; IEA electronic annotation; IEP expression pattern; ISO sequence orthology

Genes annotated directly (6):
- Abcc6 (ATP binding cassette subfamily C member 6): involved in, IEA; ISO
- Alpl (alkaline phosphatase, biomineralization associated): involved in, IEA; ISO
- Ednrb (endothelin receptor type B): involved in, IEA; ISO
- Fgf23 (fibroblast growth factor 23): involved in, IEP PMID:24625659; ISO
- Hnrnpd (heterogeneous nuclear ribonucleoprotein D): involved in, IDA PMID:18583400
- Phex (phosphate regulating endopeptidase X-linked): involved in, IEP PMID:11051050

Genes annotated directly: involved in, ISO (6):
- Slc34a1 (solute carrier family 34 member 1)
- Ankh (ANKH inorganic pyrophosphate transport regulator)
- Enpp1 (ectonucleotide pyrophosphatase/phosphodiesterase 1)
- Fgfr1 (Fibroblast growth factor receptor 1)
- Fgfr3 (fibroblast growth factor receptor 3)
- Runx2 (RUNX family transcription factor 2)

Further genes annotated to more specific terms (1):
Grp

GO term: response to sodium phosphate
Any process that results in a change in state or activity of a cell or an organism (in terms of movement, secretion, enzyme production, gene expression, etc.) as a result of a sodium phosphate stimulus.
Identifier: GO:1904383
Parent terms: is a response to salt
Child terms with annotated genes: cellular response to sodium phosphate (2)
